Phenotype: impaired behavioral response to addictive substance
Species: Mus musculus
Database: Mouse Genome Informatics, Mammalian Phenotype annotations of single-gene genotypes
Description: decreased sensitivity to an addictive substance capable of inducing the appearance of behavioral response, such as induced hyperactivity or stereotypic behavior, or increased dosage threshold for the appearance of the behavioral response
Identifier: MP:0009750
Synonyms: impaired behavioural response to addictive substance
Parent terms: is a impaired behavioral response to xenobiotic; is a abnormal behavioral response to addictive substance
Child terms with annotated genes: impaired behavioral response to alcohol (11); impaired behavioral response to nicotine (1); impaired behavioral response to morphine (10); impaired behavioral response to cocaine (17)

Genes whose perturbation gives this phenotype (16):
- Lrrk2 (leucine-rich repeat kinase 2): Lrrk2<tm1.1Shn>/Lrrk2<tm1.1Shn> PMID:19667187
- Tacr1 (tachykinin receptor 1): Tacr1<tm1Sph>/Tacr1<tm1Sph> PMID:9748515
- Ppp1r1b (protein phosphatase 1, regulatory inhibitor subunit 1B): Ppp1r1b<tm1Aaf>/Ppp1r1b<tm1Aaf> PMID:9694658; Ppp1r1b<tm1Pggd>/Ppp1r1b<tm1Pggd> PMID:14631045; Ppp1r1b<tm3Pggd>/Ppp1r1b<tm3Pggd> PMID:14631045; 2 more
- Hipk2 (homeodomain interacting protein kinase 2): Hipk2<tm1Ejh>/Hipk2<tm1Ejh> PMID:17159989
- Cnr1 (cannabinoid receptor 1): Cnr1<tm1Map>/Cnr1<tm1Map> PMID:9888857; Cnr1<tm1Zim>/Cnr1<tm1Zim> PMID:10318961
- Wfs1 (wolframin ER transmembrane glycoprotein): Wfs1<tm1Koks>/Wfs1<+> PMID:19041897
- Gnaz (guanine nucleotide binding protein, alpha z subunit): Gnaz<tm1Lfb>/Gnaz<tm1Lfb> PMID:10954748
- Adra1d (adrenergic receptor, alpha 1d): Adra1d<tm1Jabl>/Adra1d<tm1Jabl> PMID:12874602
- Adra1b (adrenergic receptor, alpha 1b): Adra1b<tm1Cta>/Adra1b<tm1Cta> PMID:11923452
- Drd2 (dopamine receptor D2): Drd2<tm1Low>/Drd2<tm1Low> PMID:10341260
- Apba1 (amyloid beta precursor protein binding family A member 1): Apba1<tm1Amor>/Apba1<tm1Amor> PMID:12103443
- Chrm5 (cholinergic receptor, muscarinic 5): Chrm5<tm1Yeo>/Chrm5<tm1Yeo> PMID:18382674
- Drd4 (dopamine receptor D4): Drd4<tm1Dkg>/Drd4<tm1Dkg> PMID:9323127
- Pdlim5 (PDZ and LIM domain 5): Pdlim5<Gt(XH199)Byg>/Pdlim5<+> PMID:23593136
- Chrna4 (cholinergic receptor, nicotinic, alpha polypeptide 4): Chrna4<tm1Lst>/Chrna4<+> PMID:11226318
- Adora2a (adenosine A2a receptor): Adora2a<tm1Jfc>/Adora2a<tm1Jfc> PMID:10771351

Further genes annotated to more specific terms (32):
- Oprm1 (opioid receptor, mu 1)
- Slc6a2 (solute carrier family 6 (neurotransmitter transporter, noradrenalin), member 2)
- Tamalin (trafficking regulator and scaffold protein tamalin)
- Dlg4 (discs large MAGUK scaffold protein 4)
- Drd1 (dopamine receptor D1)
- Oprk1 (opioid receptor, kappa 1)
- Htr6 (5-hydroxytryptamine (serotonin) receptor 6)
- Plat (plasminogen activator, tissue)
- Gm41261 (predicted gene, 41261)
- Cacna1b (calcium channel, voltage-dependent, N type, alpha 1B subunit)
- tmgc35
- Trpv1 (transient receptor potential cation channel, subfamily V, member 1)
- Slc29a1 (solute carrier family 29 (nucleoside transporters), member 1)
- tmgc43
- Serpina6 (serine (or cysteine) peptidase inhibitor, clade A, member 6)
- Slc18a2 (solute carrier family 18 (vesicular monoamine), member 2)
- Rgs4 (regulator of G-protein signaling 4)
- Oprl1 (opioid receptor-like 1)
- Gprin3 (GPRIN family member 3)
- Prkcg (protein kinase C, gamma)
- Cyfip2 (cytoplasmic FMR1 interacting protein 2)
- Taok3 (TAO kinase 3)
- Aqp4 (aquaporin 4)
- Rps6ka5 (ribosomal protein S6 kinase A5)
- Drd3 (dopamine receptor D3)
- Cd81 (CD81 antigen)
- Npy1r (neuropeptide Y receptor Y1)
- Taok2 (TAO kinase 2)
- Psmc5 (protease (prosome, macropain) 26S subunit, ATPase 5)
- Grm5 (glutamate receptor, metabotropic 5)
- Cckbr (cholecystokinin B receptor)
- Gprasp1 (G protein-coupled receptor associated sorting protein 1)
